GO term: radial spoke head 1
Species: Mus musculus
Database: Gene Ontology annotations
Description: The portion of the radial spoke 1 that is orthogonal to the elongated stalk and which projects towards the central pair of microtubules within the ciliary axoneme.
Identifier: GO:0120336
Synonyms: radial spokehead 1
Parent terms: is a radial spoke head; part of radial spoke 1
Aspect: cellular component
Evidence codes: IDA direct assay

Genes annotated directly (4):
- Rsph9 (radial spoke head 9 homolog (Chlamydomonas)): part of, IDA PMID:34871179
- Rsph3b (radial spoke 3B homolog (Chlamydomonas)): part of, IDA PMID:34871179
- Rsph1 (radial spoke head 1 homolog (Chlamydomonas)): part of, IDA PMID:34871179
- Rsph4a (radial spoke head 4 homolog A (Chlamydomonas)): part of, IDA PMID:32203505; IDA PMID:34871179
